Disease: advanced sleep phase syndrome
Species: Caenorhabditis elegans
Database: Alliance of Genome Resources disease annotations
Description: A sleep disorder that involves an altered circadian rhythm resulting in falling asleep in early evening and awaking very early in the morning.
Identifier: DOID:0050628
Synonyms: circadian rhythm sleep disorders; disturbed nyctohemeral rhythm; disturbed nyctohemeral rhythms; familial advanced sleep-phase syndrome; non 24 hour sleep wake disorder; nonorganic sleep wake cycle disorders
Parent terms: is a autosomal dominant disease; is a sleep disorder; is a Dyssomnias; is a Chronobiology Disorders; is a Occupational Diseases
Child terms with annotated genes: advanced sleep phase syndrome 4 (1); advanced sleep phase syndrome 1 (1); advanced sleep phase syndrome 2 (1)
Evidence codes: IEA electronic annotation

Associated genes (3):
- kin-19 (Casein kinase I isoform alpha): implicated via orthology, IEA based on HRR25 (Sce)
- kin-20 (Casein kinase I isoform delta): implicated via orthology, IEA based on CSNK1D (Hsa), HRR25 (Sce)
- lin-42 (PAS domain-containing protein;Period protein homolog lin-42): implicated via orthology, IEA based on PER2 (Hsa)

Further genes annotated to more specific terms (1):
tim-1
